Organism: Dictyostelium discoideum
Source: Gene Ontology annotations
Aspect: cellular component
Evidence codes: IBA biological aspect of ancestor; IEA electronic annotation

Genes annotated directly (1):
- snrpC (C2H2-type zinc finger-containing protein): part of, IEA

Genes annotated directly: part of, IBA (12):
crop, DDB_G0293596, lsm7, prp40, prpf39, sf3a1, sf3a2, sf3b1, snrp70, snrpb, snrpG, u2af2

GO term: U2-type prespliceosome
A spliceosomal complex that is formed by association of the 5' splice site with the U1 snRNP, while the branch point sequence is recognized by the U2 snRNP. The prespliceosome includes many proteins in addition to those found in the U1 and U2 snRNPs. Commitment to a given pair of 5' and 3' splice sites occurs at the time of prespliceosome formation.
Identifier: GO:0071004
Synonyms: major prespliceosome
Parent terms: is a U2-type spliceosomal complex; is a prespliceosome
